Set: achievement
Species: Homo sapiens
Database: Harmonizome dataset GeneRIF Biological Term Annotations
Set type: biological term
Association: gene-biological term associations from literature-supported statements describing functions of genes
Measurement: association by literature curation

Genes (19):
AHSG BAG1 BCL2L11 BCR CYP2C9 CYP3A5 DTNBP1 ERBB2 F2 GC HTR1A HTR2A IGF1 MAPK1 MAPK3 MUC16 POU2AF1 SLC6A4 TGFBR1
